# CDK16 (cyclin dependent kinase 16)

Organism: Homo sapiens
Source: KEA3, STRING library
Content: functional partners from STRING

Associated proteins (1954):
ANKRD24 TLR7 NIM1K DUSP2 MAP2K2 KIF26A POLE SYNPO2 AP2B1 FUNDC1 SSH3 PLK5 RASD2 TNS2 ANKRD61 TUBGCP3 RAB3IL1 PIK3CG LRFN1 CUL4A PPTC7 POTEJ KRT4 STK24 FOXI2
MAP2K1 RAD54L FOXD1 STAT6 RPS4X KLHL15 EIF4EBP2 PEX10 FBXL16 PPP3R1 LHX8 LMO3 NPHP4 RBMS2 ARHGEF11 STK32A CUL3 TRNAU1AP EEF1E1 FEM1C PPEF1 ANKMY2 TOP2B HSPD1 H1-3
EXOC3L2 CHMP1A KANK2 ASB2 BRAF PTPRM CDK11B ANKRD7 PI4KB STAT3 PTPRS TUBB4B PDPK1 CDC23 MCM8 UBE2D3 ILK WFS1 PLS1 RIPK3 FOXC1 HNRNPA1L2 TREH NFYB NCAPH
SIN3B PASK PAK2 HRAS PTPRZ1 ARL2BP FOXO6 TNKS YWHAB PPP5C PAK5 TSSK2 ABL2 AGO2 CCNE2 IQGAP1 AURKB GEN1 EEF1G FOXP4 PTPRF H3-4 MAP3K1 AIRE RAD51
PRKAG1 SRMS PPP2R5C ANKS1B TUBA1B WDR20 MUS81 ASB11 TNF ARHGAP29 SLMAP KDM2B ARHGEF28 BIN2 COX18 DPRX DAAM1 IP6K3 ATM PACS1 CDKN2C DUSP3 GSTT2B CCDC144A DDX5
DDX43 RAD21L1 PPP1CC DNAAF1 INPP5J ATE1 DNAJA1 SLC2A6 VPS37B RAD51D POU5F1 DDX28 STK38 WDR33 CNTRL NSF PROP1 MPND NCAPG NWD1 TMEM250 TUBA8 POLE2 FMNL1 H4C8
TGFB1I1 MKKS TRIB3 SHOX CCNE1 NCAPD2 MCM7 PITPNA LRRIQ1 TXNL4B SIN3A SLC2A13 PACSIN3 PSMD14 BUB1B-PAK6 EPM2A UBE2G1 DDX59 PITPNC1 FOXH1 PRKX ANXA2 DNAH3 MAPRE3 CABLES1
SUSD4 ATRIP NFKBIA TSEN2 DNAH17 HUNK LINC03124 RNF17 RBL2 FBXO8 E2F5 PTPRU TLN1 H1-10 GINS2 GDPD4 PHIP RANGAP1 RPA2 STYX ANKRD28 VRK3 PNCK SEC16A SIRT6
PAK4 KIF5C ANK3 INSIG2 KPNA2 PHKG2 DCLK2 DCLK1 FOXR1 SPIN4 UBE2A IL1B CDK5R1 ITSN2 E2F1 PTPRJ GNB1L SLC13A4 PTPRH PSMC4 CEBPA E2F4 DNAH2 GINS4 ANKRD35
UBE2S H3-7 STK3 GPR173 TPTE2 EIF2S2 GYS1 AMN1 IFNG PAF1 FOXI1 RBL1 HELZ2 MAGOH KLC1 NAV2 ASF1B PSMC3 DUSP5 ZBTB21 H2AC8 UBA2 DNAJC5 PSMD8 TNS3
UBE2D2 CCNO FHDC1 CCNT2 TRPA1 ZNRF2 CDKL2 GALNT7 CDC20 ELK1 DUSP14 TMEM163 PRKACA CDC14B KDM2A UBE2M TTC24 ANKAR AGO4 TSSK3 UNCX KIF11 CUL1 IKBKB GDPD1
KIF5B WNT7B WDFY2 CACUL1 FOXR2 DDX21 MEIOB SNX12 MAPK9 SIRT5 CDCA8 PPP1R12B PKNOX2 PGM1 H3C6 ANKRD27 STK32C CCNL1 ISX TMEM216 CDKN2D PIKFYVE ABHD10 CTU1 ST3GAL5
EML2 FOXN4 RALA DIS3L2 ANKHD1 HACD1 POTEE TMTC1 NFKB2 LAS1L NDC80 ANKRD63 KCTD5 H3-3B SYNRG PTPN23 FOXD3 ANKRD36B H2AZ2 PHKG1 AURKC PTPN4 FOXJ1 CDK8 FEM1A
FKBPL TSC2 UBE2R2 MPC2 NAV3 PTPRG CAMK4 HCCS SLC2A8 BIRC6 APEX2 NUDT21 DUSP4 JUN NCOR2 CNPPD1 YWHAE RRM1 ECT2 SH3PXD2A ASB8 PPP1R9A ASB14 FLNA AURKA
STIP1 DKKL1 PXN PCNA ASPM STYXL1 RALYL ANAPC2 H3C13 DDX4 SYP RAF1 CHD9 AHNAK DIS3L MAP2K3 KDM5C RHOBTB2 ANXA1 MAP3K3 DDX27 DDX1 PTPN9 CCND2 INF2
LONRF2 GIPC2 ASB12 COQ6 TSPYL2 ANKS6 H1-1 ZRSR2 CAMKK1 NACC1 ANKRD54 CCNT1 RNF8 S100A10 HDAC4 PIDD1 PTPRA TUBG1 PPFIA3 PTPRB MGAT4C EIF2S3 PPP1CB ASB16 FOXC2
LPIN1 ANKRD10 CKMT2 SPO11 EXOC3L1 FOXA1 UBE2D1 RBX1 CFAP20DC GPCPD1 CTDP1 MYBL2 HACD2 ZNF157 GABPB1 DLGAP4 DUSP29 DNM1L HNRNPCL2 CDKN3 CDK11A CDK19 RRAS IKBKG EIF5A2
H3C14 ANKRD39 TP53BP1 ANKRD53 DUT PAK1 GDPD5 ZBTB14 PRKAR1A MAST3 LMO4 SMC5 DLG5 HSF2 SEPSECS FOXD4L3 SOS1 NEK6 ACTC1 H2AC4 FRK KIF2A MAPK11 SMN1 RABGEF1
EPS15L1 PPP1R3F CHD6 DMBX1 CFAP44 CCNG2 EP400 CHEK1 NPDC1 ANK1 ABTB1 RGN MYSM1 PLK1 SMARCA1 TTC28 CHD1 CDC25B TDRD6 ASB6 WDR59 ANKRD37 DUSP23 METAP2 STK38L
PAFAH1B1 MAGI3 PLXNA3 HCK AARS1 PFN1 DDX49 IFT80 KATNAL2 TFEC STK25 PDIK1L PDK3 KANK1 TCEAL1 ACTA2 GAK STAMBPL1 TEP1 DIS3 UBE2I H4C7 KIF9 TBL1XR1 HSP90AA1
ARSH GART SMC3 EXOC3L4 PAPOLG TXNL4A CDC25C TNFAIP2 PMPCA H3C2 PKNOX1 NFKBIZ ASB3 PPP1R11 CDC16 ORC1 MAPK12 AQP3 ESX1 RAD54L2 POT1 FOXN2 AIFM1 SEPTIN1 MAP3K11
MRTFA TTBK1 TTC12 SLC2A12 BRCC3 CTDSPL KIF6 CCDC180 GGCT TRAF6 CHST7 TTC31 IFT88 MYC PNKD ANKRD36C IRAK1 PATJ PIK3CA MT4 KIF21B FOXM1 IFIT1 SLC37A1 FBXO24
CCNA1 ESPNL STYXL2 MOB1A SFN MAPK3 PPP3CB USP26 IQSEC2 MCMBP CERS2 MCM9 ANKRD36 OGT EXOC3 ANAPC11 E2F6 MAPKAPK2 HMGCL RIPK4 ANKRD6 CCNL2 DDX20 PITPNB H3C7
PSME3IP1 KIF2B KIF1B PIK3CD FRMPD4 A1BG-AS1 UBE2C BLK GPATCH3 ASB13 PPP1R16A CSNK1A1L MFN2 MTOR MSH4 USH1G ABCE1 USP25 DNM1 ERC1 HNRNPCL1 PUM2 FBXL4 IRX5 CSNK1D
EML1 ERAS ODAD4 TNKS2 KCNS3 DBF4B RERG PHLPP2 IRAG1 TRIB2 PPP4C DNA2 CTTNBP2 PITX3 GDPD2 HOPX H1-8 ORC5 ANKRD9 EIF4A3 DUSP22 E2F8 ASB10 IGSF21 HSPA13
SLC20A1 DLG2 RBM34 EIF4H USP27X PPP6C LHX5 NPAS4 SRF RAX2 FBXL12 RHEBL1 KIF19 FOXE1 G6PD RB1 DUSP18 LIN7B PITX2 H4C3 CKS2 NKPD1 LIG3 CDC37L1 USP9X
MIB2 MPP2 RPAP3 RAC3 RTTN H4C16 MOB3A LMX1B ANKRD55 SEC23A GAPDH SMARCAL1 STK17A PTGES3L VARS1 FOXN3 NET1 PLEKHA5 FOXG1 PTPRO UGP2 IDH3G CDK17 KIF14 MCM3
MOB2 GBE1 ISG20L2 ANKRD1 LHX6 BIN3 KIF13B PTPRN H3C10 IFNA17 ZFX GINS1 MIB1 OSBPL1A CDK7 RHOC DNHD1 PRRX1 DNAH7 TGIF2 NAPA KIF4A SHROOM2 XRCC3 GUK1
PSMD10 RACGAP1 GARS1 UBE2E1 STK40 ITSN1 CHIC1 CDK13 MYD88 MAPK14 FRMPD2 TRIP6 ACTG2 RHOXF2B PTPN22 LPIN3 ANKRA2 H4C15 BRD7 DUSP1 GMNN ANKRD42 H4C12 IRAK4 KIF23
PDK1 RAP1A IRF7 HDAC3 PPARG H4C1 HNRNPC H2AC21 REL CCNI2 RSPRY1 CLSTN1 ISL1 CNKSR2 SMC2 TUBB2A CSNK2A3 RAPGEF5 ELK4 PHF21A POLA2 FOXD4L4 RPS6KB2 BCL3 TUBGCP6
ANKRD16 HAS2 TMTC3 PSMD7 TGIF2LX TRA2B ASB9 MYMK EAF1 ECT2L SLC13A1 PTPN20 MRAS MAP3K2 PPP1R27 IMPACT RHOB PNPLA6 PTPRQ ABI2 MRE11 MAP2K5 CENPA MIF4GD CCNI
DDX46 CCT3 KPNA4 ARHGEF2 HESX1 TMEM143 PRRX2 ASB4 PIK3C3 FOXO4 PRIM1 SPAG1 FOXI3 SSH2 NFKBID PBK MAST1 XPO1 PRKDC MOK FBXW9 PTPDC1 PI4KA DUSP10 LHX2
DYNC1I1 KIF24 JUNB MEIS1 DDX39A MEIS2 BBS4 POLA1 CDC34 GIPC1 DUSP21 DDX42 CSNK1A1 RUNX1T1 ARHGEF12 NUAK2 PTS E2F7 CPLANE2 ABL1 SNAPC4 PAPOLA MRTFB ZIC4 IPMK
GSC2 RBM43 KIF3B CCNJ FAM204A H2AC18 PDLIM7 SHANK1 FKBP14 MAPK10 RMI2 PKM PJA1 LHX9 TEPSIN CALM1 IRX4 TTBK2 SND1 TOMM34 CDK4 MAP3K7 TAF1 TDRD7 CRMP1
RIT2 EML3 H2AC20 RNASEH2A SH3PXD2B CSNK2B TPD52L1 MAGI1 PAK3 EML4 ACTA1 ANKRD18A CLIP4 CLIP3 HINT2 IRX3 SAMD4B ANKLE1 TRIP13 CORO1B CUL2 LATS1 SEPTIN2 KIF26B LTB
PPP1R9B KIF27 RHOA FOXO1 HADHB CCNQ CCNC SLC13A5 CARD14 MT3 PLEKHA7 STARD7 PTPRC IFT25 FOXF1 TTK PTPRN2 TAF5L WDR77 CCND1 DIRAS2 HP1BP3 DNAH5 DDX23 ANKDD1A
RERGL RAN SLC20A2 IFIT1B TANC1 RTN4RL1 CDC7 TOPBP1 BIN1 DCAF10 SYNPR TTC16 FANK1 ASB15 RECQL5 DDX56 UACA ASB18 PLEKHA8 HEPACAM MPP3 GEM NEK3 SLC13A3 SNTB1
RPA1 MAP2K6 CAMK2D SGK1 SGTB FBXO39 HYPK PSMD2 BIVM-ERCC5 EIF1 TDRD15 NOBOX STK39 ASF1A TSEN54 PTPRK CCNB2 DNAAF4 PSMD6 PTPN1 BGN FBXW8 CSNK2A2 CCNJL PDK2
ANKRD20A2P CREBBP CDC27 SEPTIN5 EIF4E3 MEIS3 IFT122 HNRNPA1 CTNNB1 ERCC5 ALX4 HDAC1 CHD4 ESPL1 WDR17 PLK4 H1-4 CSK HSF4 CIT RPS6KB1 NMRK2 DGAT1 NGEF DDX17
MSL3 RASL11B CCNG1 LPIN2 TUBA3D DDX53 SCRIB PITPNM3 MEF2D LPXN KSR1 SOD1 FAAH2 CAMK1 CSNK1G2 FOXP3 XRCC6 MOB3C PIAS3 DRC3 DDX6 WDR18 BOLL PPP2R5D PSMC6
RECQL4 LRP6 FBXL17 DNM2 H3-3A PKMYT1 PPP2R5A SMARCAD1 WEE2 HIC1 FBN2 AKT1 PTPN18 UQCRFS1 MYBL1 PPP2R2B CCND3 RALY FOXQ1 CHTF18 DUSP9 REM2 GALK1 POTEF ABI1
EIF4A1 STN1 VRK1 IFNA1 RAP2A IFNA2 STK32B GABPB2 FOXE3 LATS2 TERT CDC42 TRAP1 MYO9A TUBA3C POTEI SKP1 ULK3 PPP1R7 UMPS REC8 MPP7 RIN1 PLS3 ACTB
MCM2 CALM2 FOXD4 CLXN KCNK3 DDX51 B9D1 KIF1A ANKRD40 AARS2 ENSA WRN ARHGAP27 RRM2 AMPH SAE1 PLA2G4A PIM1 ERCC4 H4C9 PRKAR2A PDLIM3 E2F3 FAN1 KIF2C
OTOF PIP5K1C ANKRD49 KANK4 ANKRD26 SMARCA4 PPP5D1P YWHAH CKAP5 TTC8 LIF TNS1 DUSP26 PTPRR RAD54B HFE H2AC17 HACD4 CAMK2G VPS54 HNRNPDL SAMD4A SUGT1 TYMS NASP
SPAG6 CSNK1E CHUK RAI14 H3C1 DDX39B PPP3CC EVL SLC2A4 MBP EIF3CL HSFX1 DDX55 ESPN H4C11 GALNT15 PDLIM5 GSK3A CDC45 WDR86 DDX47 NHSL3 BRWD1 COMT SEBOX
PSKH1 PIK3C2B MOB1B STK33 TRIM2 DNAL1 DNAH10 IP6K1 ANKS4B SMARCA5 H3C15 HACD3 PRKAG2 WEE1 CDC5L YWHAG ANKFY1 PHF21B PPP1R12A ANKRD18B PSMD1 ANKEF1 BUB3 EIF2B5 RAB12
FOXP1 CDKN2A EIF1B BLM IFIT3 LHX1 LRRC43 PITPNM2 FGD1 SMG6 PIP4K2B IP6K2 PRKACG FOXD4L1 DTL DLGAP1 HAS3 ACTG1 SOD3 CCNB1 GAS7 REV3L SENP6 DNAH11 PRKAA1
ANKRD30BL MAP3K14 CFL1 SMARCA2 MCM6 HNRNPA2B1 SREBF2 DAPK2 GDE1 KIF20A ANKRD65 CAPN15 SHOX2 UFC1 ANKRD30A SMC1B CENPE ARPP19 RAB3IP RAD17 KANK3 LRRC23 TTC19 TDRD1 KIDINS220
ORC3 TMEM160 GSTZ1 KRT5 EFCAB8 PPIP5K2 PTPN6 H2AC11 USP11 CDCA7 H4C5 RELA EML6 CAPN7 PTPN13 ERCC6L2 MYLK4 RAD9B OXSR1 CCNB3 PTEN DDX18 FBXW10B DNAAF11 PIM2
SUMO2 POLD1 RLIM SHH PTPN14 H3C3 SYNPO2L DUXA RHEB MAST2 SHPRH LRRC46 CDCA3 TTF1 CHD1L PPP3CA SLBP RAD51C CDKL1 REM1 DUSP16 ISL2 DNAI4 KIF18A INPPL1
KIF13A LORICRIN ANKRD17 SGK3 FBXO16 H4C4 WDFY1 STAT5A H1-5 FMN1 PPP2R2D RPA4 HNRNPD KIF3A FGF8 PGK1 MARS1 ANAPC10 MOS CCNK CARD11 RASL11A PDLIM1 LRRCC1 RASL12
KIFC1 NHERF2 FOXA3 KIF5A TIAM1 MAP3K8 KIF17 JUND PNPLA4 LCK SLC51A H2AC12 SLC25A11 FOXD4L6 MAPK8 ANKRD20A1 PIK3C2A RALB KIFC2 DUSP19 ANKRD50 CSNK2A1 SMG1 ANKRD62 SUPT6H
ANKRD20A3P MELK MCM4 SYDE1 CCNF MAGOHB DRGX STK4 BUB1B PTPN21 TPST2 RBMS3 TFDP3 NUF2 NPHP3 INS AKT3 MAP3K21 BBS10 DYNC2H1 DUSP28 HNRNPA3 TSSK1B ANAPC1 EP400P1
EME1 MYB ALX1 H2AC16 NEK9 NUAK1 IFNA13 CCNY PRC1 PTPN12 H1-0 GRIPAP1 DYRK1B KRAS DNMT3A MCM5 RBMS1 KRT1 GYS2 PIK3CB EXO1 MASTL CDKN2B PTPRE DCTN1
ANKRD22 CHD7 XRCC5 FGR INO80 CDC37 LMO2 MTURN MAP2K7 RASL10A CLCN4 PFN2 TUBGCP2 SUMO4 SLC13A2 FBXL6 H3C4 CAMK1D CLK2 BRSK1 PPEF2 PDLIM4 SYK INSIG1 KCTD19
PITPNM1 ANKRD30B SMC1A H1-2 UBE2B YWHAQ SEPTIN4 CALM3 FOXD2 BAHD1 ANK2 PRKAG3 TUBA1A DAPK3 CDC14A NDUFAF4 PTGES3 KIF3C CHD3 SRSF10 LRRK1 XRN1 CYB5B CEBPB SEPTIN7
KPNA7 FAM20B STAMBP H4C6 CDKN1A FBXW7 CHEK2 PPIP5K1 KIF16B MNAT1 HINT3 TDRD12 IRX1 TSSK4 GDPD3 RFXANK PRKAR1B UBE2T CDK5 BRWD3 FBXL19 FEN1 STAT1 LMX1A FEM1B
ARHGAP23 CASKIN1 LRRIQ3 H3C8 TPST1 PPP2R2C PLK3 LYN GRID2IP KATNAL1 FLG CHCT1 MCM10 CDK18 TNFSF11 COQ8A FBXW2 CDK6 TAF1L METTL6 ANKS1A TMTC2 SERPINB5 NOTCH2 SLC9A7
DDX50 REC114 FHIT DLG3 OTP ZFAND4 CIB1 STK11 FZR1 ASB5 NUP54 DNAH8 SNCAIP FYN PPP1CA DLG1 PPP2CB CDK10 PDZD2 H4C13 CILK1 IFNA21 TAF5 DUSP15 DAAM2
RASD1 PYGB LIMK2 ZNF653 LMO1 SYN1 TGFBR1 ANKRD23 TNNC2 CDK12 TBC1D31 SHANK2 H2AJ CIRBP YWHAZ RAD51B CASK TONSL ALG13 HDAC2 RCC1 INVS TPTE ARHGAP19 MOB3B
PPP1R12C TESK2 MDM4 H3-5 MAPK13 TSSK6 PKIA NEK2 ARL4D SMC6 FES POLR3A FBXW10 DDX31 RAD1 ASB1 E2F2 H2AC15 KDM6A KIF4B TESK1 CORT CASKIN2 SIK2 NFE2L1
PRMT5 ERCC6 NEK7 DUSP7 TTC4 DUSP8 OXA1L IFIT2 MPHOSPH8 MCMDC2 NFKB1 DNAJA2 RRM2B ATP1B1 DNAH9 SSH1 TMEM65 DUSP13B HUS1 ANKS3 CDKN1C MEF2A H2AC25 LRGUK SPDYA
ARHGAP45 FBXL7 H2AZ1 RNF126 CABLES2 HACE1 ANKRD52 PPP2R2A ANKRD46 ZFP2 NIPSNAP2 HINT1 SEC24D FBXL9P MAPKAPK5 RELB ESCO1 STK26 WDR38 H4C14 PUDP NRAS KIF22 SIRT1 HAS1
WDR37 SFI1 NOTCH1 HPRT1 HNRNPA0 MT1X ASB7 BOLA2B NR5A2 LONRF3 RBM10 BARD1 PITX1 MAPK4 TP53 LIG4 UPK2 EPS15 DNAJA4 PPP1R16B JADE3 DNM3 ESCO2 LIG1 STAT5B
RESP18 DLGAP5 UQCC1 SKP2 NCLN DPYSL2 DAZL PDLIM2 PTPN3 MTF2 STAT2 SREBF1 CAMK2A TAF12 TRRAP TBL2 CARD10 CAMK1G NDUFA8 RECQL TUBG2 ATP6V1A MED14 KIF12 MAPK7
CTDNEP1 AS3MT ZNF528 CDK20 ELP3 MTPN DBF4 SOS2 TANC2 AKAP14 DNAJC21 S100A1 TLR9 RHOXF1 SLIRP IRX2 GPR149 KLC3 GTF2F1 RMND1 SNX20 BUB1 PRIM2 TOP2A FBXL3
H4C2 TTC33 POLD2 NFKBIB MED12 PRKAA2 DUSP6 ERCC6L PSTPIP2 NRARP DLG4 FER FOXS1 MSH5 FBXL14 UBXN7 PPP2R5E DDX24 GSC RASL10B DNAH1 C7orf25 PDPR PPP6R1 MNT
GAPVD1 LDB3 DYNC1H1 FBH1 ANKRD60 ARSD LASP1 SRCAP BOLA2 CUL4B PIM3 KIF1C ACAN HSP90AB1 TCF12 FOXN1 DDX54 TIPIN SUPT5H KIF18B KLC4 LRRC61 FOXJ3 LCP1 ARHGEF3
DIRAS1 MAPK6 ZRANB3 ARSL CHN1 LRRK2 RBM3 SGTA APPBP2 GPKOW NDUFB11 TRIP12 CDC25A CCNH ATAD2B FBXL15 LRRC9 SRSF12 PRKACB NFKBIE SMC4 KPNA6 PURA TGIF1 CHN2
SUMO3 BIRC5 FOXL1 DMC1 UBA1 WDHD1 MRPL47 RAD21 ARL8A PIK3C2G FOXF2 COP1 CDC20B SNX27 CHD8 ANKRD2 TUBD1 ANKDD1B ZAP70 PTPN7 TWSG1 ARHGEF16 DNAH12 LTBR EXOC8
NWD2 RRAS2 GALK2 H2AC13 DNAJC6 COPS6 GIPC3 TRAF7 MAP3K19 BCKDK POLR2A TRIM16L TRIB1 AKT2 SLF1 DDX10 STK17B PPP6R2 OLFM1 CUL5 FOXK2 H1-6 PSTPIP1 ARAF LRRC56
MAGIX EIF3I CHD5 H2AX RFC3 CKS1B KPNA1 FOXB2 MYO9B CYB561 TRA2A KIF7 MT2A FMN2 NYX VRK2 GSK3B DMTF1 NF1 TNS4 YAP1 FBXL22 SYNJ1 EIF4B KRT10-AS1
RIT1 KIF20B FOXL2 GMIP COPS5 PLK2 PTPRT HSFX2 PACS2 SUV39H1 TBL1X SLC25A3 SUPT20H KDM6B FOXK1 CTR9 CCNP EFNB1 ALX3 FOXD4L5 FOXO3 TTC32 MAPKAPK3 RRAD ORC2
SYNJ2BP HSP90B1 RAX PTPN2 DIRAS3 RAC1 CDK5R2 ATP7A TMTC4 PPP2CA CAMKK2 INCENP KIF25 BRCA1 SMARCB1 H3C12 TFDP1 H3C11 MAP2K4 FOXA2 APC PDK4 KLC2 TUBB2B CDT1
MAPK1 EIF3C NEDD8 KIF15 FOXP2 CEP350 COQ5 H2AC6 IRX6 STARD9 HNRNPAB KPNA3 RAP1B MT1E LARS1 RAC2 ZCRB1 DDX3X PTPRD TDRD5 CDKN1B EML5 ATRX SGK2 IQGAP3
PAPOLB SLC2A10 CHODL MKNK2 PPP2R5B MCUB MKX SIRT7 ANKRD66 SMN2 PALS2 PUM1 HELLS BRSK2 PRKAR2B PSKH2 ZNF395 FOXJ2 FANCM SRC PTPN11 IGBP1 IFIT5 RAP2B MAD2L1
THOP1 UBE2D4 RNASEL EIF3F NUDT12 RFC4 CCNA2 ANKRD20A4P MAP4K4 PPM1B AGO1 DMWD PTPN5 C21orf91 KIFC3 EIF5 EIF4A2 HLTF STAT4 UAP1 HSF1 PIGA DUSP12 MAPK15 HASPIN
CCNYL1 ANKRD29 BRCA2 H2AC1 FOXB1 COBL IQGAP2 RHOXF2 TSEN34 ANKRD44 RAD52 ASZ1 UBA7 CDC6 CEP97 RTF1 LRRC49 GSN MAK TIMM17B KPNA5 RAP2C ATR DNAH6 FBXL13
POLR1A ARX KIF21A HUWE1
